GO term: extrinsic apoptotic signaling pathway in absence of ligand
Species: Danio rerio
Database: Gene Ontology annotations
Description: The series of molecular signals in which a signal is conveyed from the cell surface to trigger the apoptotic death of a cell. The pathway starts with withdrawal of a ligand from a cell surface receptor, and ends when the execution phase of apoptosis is triggered.
Identifier: GO:0097192
Synonyms: extrinsic apoptotic signalling pathway in absence of ligand
Parent terms: is a signal transduction in absence of ligand; is a extrinsic apoptotic signaling pathway
Aspect: biological process
Evidence codes: IBA biological aspect of ancestor

Genes annotated directly (2):
- bcl2b (BCL2 apoptosis regulator b): involved in, IBA
- bcl2l16 (BCL2 like 16): involved in, IBA
